GO term: ISG15 transferase activity
Species: Bos taurus
Database: Gene Ontology annotations
Description: Catalysis of the transfer of ISG15 from one protein to another via the reaction X-ISG15 + Y = Y-ISG15 + X, where both X-ISG15 and Y-ISG15 are covalent linkages.
Identifier: GO:0042296
Parent terms: is a ubiquitin-like protein transferase activity
Child terms with annotated genes: ISG15 ligase activity (1)
Aspect: molecular function
Evidence codes: IBA biological aspect of ancestor; IEA electronic annotation

Genes annotated directly (3):
- HERC5 (HECT and RLD domain containing E3 ubiquitin protein ligase 5): enables, IBA; IEA
- UBE2E1 (ubiquitin conjugating enzyme E2 E1): enables, IBA
- UBE2L6 (ubiquitin conjugating enzyme E2 L6): enables, IBA
